Organism: Saccharomyces cerevisiae S288C
Source: Gene Ontology annotations
Aspect: molecular function
Evidence codes: EXP inferred from experiment; IBA biological aspect of ancestor; IDA direct assay; IEA electronic annotation; RCA reviewed computational analysis

Genes annotated directly (1):
- ERG4 (delta(24(24(1)))-sterol reductase): enables, EXP PMID:10722850; IDA PMID:14922; IEA; IBA; 1 more

GO term: Delta24(24-1) sterol reductase activity
Catalysis of the reaction: ergosterol + NADP+ = ergosta-5,7,22,24(24(1))-tetraen-3beta-ol + H+ + NADPH.
Identifier: GO:0000246
Synonyms: D24(24-1)-sterol reductase activity; sterol delta-24(28) methylene reductase activity; sterol delta-24(28) reductase activity
Parent terms: is a oxidoreductase activity, acting on the CH-CH group of donors, NAD or NADP as acceptor
